Gene set: regulation of neuron apoptotic process
Species: Homo sapiens
Database: Harmonizome dataset GO Biological Process Annotations 2025
Description: Any process that modulates the occurrence or rate of cell death by apoptotic process in neurons. (Gene Ontology, GO_0043523)
Link: http://amigo.geneontology.org/amigo/term/GO:0043523
Set type: biological process
Association: gene-biological process associations from curated gene annotations
Measurement: association by literature curation

Genes (130):
- ADAM8 (ADAM metallopeptidase domain 8)
- AGAP2 (ArfGAP with GTPase domain, ankyrin repeat and PH domain 2)
- AKT1S1 (AKT1 substrate 1)
- APP (amyloid beta precursor protein)
- ARMCX5-GPRASP2 (ARMCX5-GPRASP2 readthrough)
- ATF4 (activating transcription factor 4)
- ATP13A2 (ATPase cation transporting 13A2)
- BACE1 (beta-secretase 1)
- BAX (BCL2 associated X, apoptosis regulator)
- BBC3 (BCL2 binding component 3)
- BCL2 (BCL2 apoptosis regulator)
- BDNF (brain derived neurotrophic factor)
- CASP10 (caspase 10)
- CASP12 (caspase 12 (gene/pseudogene))
- CASP14 (caspase 14)
- CASP2 (caspase 2)
- CASP3 (caspase 3)
- CASP4 (caspase 4)
- CASP5 (caspase 5)
- CASP6 (caspase 6)
- CASP7 (caspase 7)
- CASP8 (caspase 8)
- CASP9 (caspase 9)
- CCL2 (C-C motif chemokine ligand 2)
- CCL3 (C-C motif chemokine ligand 3)
- CDK5 (cyclin dependent kinase 5)
- CDK5R1 (cyclin dependent kinase 5 regulatory subunit 1)
- CFLAR (CASP8 and FADD like apoptosis regulator)
- CITED1 (Cbp/p300 interacting transactivator with ED-rich tail 1)
- CLCF1 (cardiotrophin like cytokine factor 1)
- CLN3 (CLN3 lysosomal/endosomal transmembrane protein, battenin)
- CLU (clusterin)
- CNTF (ciliary neurotrophic factor)
- CNTFR (ciliary neurotrophic factor receptor)
- CPEB4 (cytoplasmic polyadenylation element binding protein 4)
- CRLF1 (cytokine receptor like factor 1)
- CTNNB1 (catenin beta 1)
- DDIT3 (DNA damage inducible transcript 3)
- DKK1 (dickkopf Wnt signaling pathway inhibitor 1)
- EGLN1 (egl-9 family hypoxia inducible factor 1)
- EGLN2 (egl-9 family hypoxia inducible factor 2)
- EGLN3 (egl-9 family hypoxia inducible factor 3)
- EGR1 (early growth response 1)
- EPHA7 (EPH receptor A7)
- ERBB3 (erb-b2 receptor tyrosine kinase 3)
- F2R (coagulation factor II thrombin receptor)
- FAIM2 (Fas apoptotic inhibitory molecule 2)
- FCGR2B (Fc gamma receptor IIb)
- FGF20 (fibroblast growth factor 20)
- FOXB1 (forkhead box B1)
- FOXO3 (forkhead box O3)
- FZD9 (frizzled class receptor 9)
- GDNF (glial cell derived neurotrophic factor)
- GRID2 (glutamate ionotropic receptor delta type subunit 2)
- GRINA (glutamate ionotropic receptor NMDA type subunit associated protein 1)
- GRM4 (glutamate metabotropic receptor 4)
- GRN (granulin precursor)
- GSK3A (glycogen synthase kinase 3 alpha)
- GSK3B (glycogen synthase kinase 3 beta)
- HSPG2 (heparan sulfate proteoglycan 2)
- HTRA2 (HtrA serine peptidase 2)
- IL27RA (interleukin 27 receptor subunit alpha)
- IL6ST (interleukin 6 cytokine family signal transducer)
- ISL1 (ISL LIM homeobox 1)
- KCNB1 (potassium voltage-gated channel subfamily B member 1)
- KDM2B (lysine demethylase 2B)
- KIF14 (kinesin family member 14)
- LGMN (legumain)
- LIG4 (DNA ligase 4)
- MAG (myelin associated glycoprotein)
- MCL1 (MCL1 apoptosis regulator, BCL2 family member)
- MDK (midkine)
- MEF2C (myocyte enhancer factor 2C)
- MSH2 (mutS homolog 2)
- MT3 (metallothionein 3)
- NAE1 (NEDD8 activating enzyme E1 subunit 1)
- NAIP (NLR family apoptosis inhibitory protein)
- NANOS1 (nanos C2HC-type zinc finger 1)
- NDNF (neuron derived neurotrophic factor)
- NF1 (neurofibromin 1)
- NFATC4 (nuclear factor of activated T cells 4)
- NGF (nerve growth factor)
- NRBP2 (nuclear receptor binding protein 2)
- NSMF (NMDA receptor synaptonuclear signaling and neuronal migration factor)
- NTF3 (neurotrophin 3)
- NTF4 (neurotrophin 4)
- NTRK1 (neurotrophic receptor tyrosine kinase 1)
- NTRK2 (neurotrophic receptor tyrosine kinase 2)
- NUPR1 (nuclear protein 1, transcriptional regulator)
- PARK7 (Parkinsonism associated deglycase)
- PCSK9 (proprotein convertase subtilisin/kexin type 9)
- PHB1 (prohibitin 1)
- PINK1 (PTEN induced kinase 1)
- PLA2G3 (phospholipase A2 group III)
- POU4F1 (POU class 4 homeobox 1)
- PPARGC1A (PPARG coactivator 1 alpha)
- PPT1 (palmitoyl-protein thioesterase 1)
- PRKCG (protein kinase C gamma)
- PRKCI (protein kinase C iota)
- PRKN (parkin RBR E3 ubiquitin protein ligase)
- PRNP (prion protein (Kanno blood group))
- PRODH (proline dehydrogenase 1)
- PTK2B (protein tyrosine kinase 2 beta)
- PTPRZ1 (protein tyrosine phosphatase receptor type Z1)
- RETREG1 (reticulophagy regulator 1)
- SEMA3E (semaphorin 3E)
- SET (SET nuclear proto-oncogene)
- SIGMAR1 (sigma receptor chaperone 1)
- SIX1 (SIX homeobox 1)
- SIX4 (SIX homeobox 4)
- SNX6 (sorting nexin 6)
- SOD1 (superoxide dismutase 1)
- SOD2 (superoxide dismutase 2)
- SRPK2 (SRSF protein kinase 2)
- SYNGAP1 (synaptic Ras GTPase activating protein 1)
- TFAP2A (transcription factor AP-2 alpha)
- TFAP2B (transcription factor AP-2 beta)
- TGFB2 (transforming growth factor beta 2)
- TGFB3 (transforming growth factor beta 3)
- TMBIM1 (transmembrane BAX inhibitor motif containing 1)
- TNF (tumor necrosis factor)
- TOX3 (TOX high mobility group box family member 3)
- TREM2 (triggering receptor expressed on myeloid cells 2)
- TRIM2 (tripartite motif containing 2)
- TYRO3 (TYRO3 protein tyrosine kinase)
- UBB (ubiquitin B)
- UNC5B (unc-5 netrin receptor B)
- VEGFB (vascular endothelial growth factor B)
- VSTM2L (V-set and transmembrane domain containing 2 like)
- WFS1 (wolframin ER transmembrane glycoprotein)
